# E2F1 (E2F transcription factor 1) (part 6 of 8)

Organism: Homo sapiens
Source: UniBind robust binding sites
Method: ChIP-seq peaks with a well-placed motif match, within 1000 bases of a transcription start site; from most of the collection's experiments

Genes with a site, most supported first, continued:
GNG10, ZBTB6, ZBTB26, URM1, ENSG00000224988, FIBCD1, AIF1L, GPSM1, DKFZP434A062, ABCA2, AL807752.3, ENSG00000169084, ZBED1, PRKX, WWC3, MSL3, ENSG00000282840, TCEANC, BCLAF3, CNKSR2, LOC124905258, CXorf38, WDR13, FAM156A, USP51,
FAAH2, JPX, ENSG00000274430, ENSG00000276784, SYTL4, TCEAL8, RAB9B, ENSG00000289923, AMMECR1, DOCK11, SOWAHD, LAMP2, BCORL1, SMIM10L2B, MTM1, HCFC1, ATP6AP1, ATP6AP1-DT, RAB39B, ZFY, DDX3Y, BCORP1, TXLNGY, FAAP20, PLEKHG5,
ENSG00000270330, MIR34AHG, LNCTAM34A, FBXO6, TNFRSF1B, MIR7846, KAZN, CASP9, PLEKHM2, FAM131C, IFFO2, LOC124903871, RAP1GAP, ZDHHC18, IFI6, AL353622.2, SNHG3, EPHA10, AL354702.2, SMAP2, KCNQ4, CITED4, TMEM125, MED8, SZT2,
POMGNT1, EPS15-AS1, SCP2, LRP8, ENSG00000225675, TACSTD2, WLS, MCOLN2, AC092807.3, SLC44A3-AS1, SLC6A17, LINC01750, SLC22A15, IGSF3, AC244453.2, RNVU1-2A, ADAMTSL4, ENSG00000203804, PSMB4, UBQLN4, RHBG, DCAF8, DCAF8-DT, UFC1, B4GALT3,
PBX1, ENSG00000231424, DNM3, STX6, ENSG00000234678, DSTYK, EIF2D, LAMB3, SERTAD4, TRAF5, BATF3, RRP15, FBXO28, CNIH3, CNIH3-AS2, ZNF678, SLC35F3, GNG4, GPR137B, IL15RA, PRKCQ, PRKCQ-AS1, ODAD2, LOC441666, ZNF365,
ENSG00000285837, LOC283045, PALD1, SLC29A3, KCNMA1, HTR7, PIK3AP1, PDZD7, FBXL15, RBM20, ENSG00000289954, BAG3, ENSG00000285955, EBF3, ENSG00000226900, DUSP8, TRIM5, SMPD1, PPFIBP2, STK33, PARVA, KCNC1, LINC02716, MAPK8IP1, PHF21A,
ENSG00000289990, CHRM4, SLC43A1, MED19, TMX2, TMX2-CTNND1, LINC02739, MIR1908, RAB3IL1, AHNAK, AP001363.2, RNU2-2, CAPN1, RHOD, ENSG00000284625, PDE2A, PDE2A-AS1, PLEKHB1, UCP2, AP003717.4, ARRB1, SYTL2, HTR3A, IL10RA, UBASH3B,
WNK1, ANO2, C1RL, C1RL-AS1, PEX5, AC018653.1, LINC00612, A2M-AS1, DNAI7, ETFRF1, AC011603.3, TUBA1A, AC121757.1, PRR13, ENSG00000257379, HOXC-AS1, PDE1B, RPS26, AC034102.3, RNF41, NACA, NXPH4, GNS, ENSG00000288591, MYRFL,
TRHDE, ENSG00000236333, ELK3, AC007656.2, PPTC7, ALDH2, RNU4-1, COQ5, LINC01089, FBRSL1, WASF3, AL159978.1, LNX2, UBE2L5, AL137060.3, TMEM272, ENSG00000285444, HS6ST3, ZIC2, PCCA, ENSG00000274605, ADPRHL1, TMEM255B, SLC7A8, EFS,
AL136419.3, RPL10L, DDHD1, DDHD1-DT, FCF1, AREL1, RPS6KL1, TGFB3, ISM2, PSMC1, ENSG00000287663, GPR68, AL132642.1, EML1, DEGS2, AKT1, IGHV4-80, ENSG00000276141, ENSG00000290399, CYFIP1, ATP10A, GABRB3, ENSG00000248334, GOLGA8M, ENTREP2,
LINC02352, CHRNA7, INO80, SHF, SEMA6D, SECISBP2L, TIPE3, LEO1, APH1B, SNX22, RBPMS2, ISL2, ARNT2, ARNT2-DT, LOC128071545, SH3GL3, TTLL13, ENSG00000261147, ENSG00000287328, ENSG00000282907, UNKL-AS1, MMP25, SMIM22, METTL22, ABAT,
ENSG00000140650, TMEM186, MARF1, MIR484, ABCC1, SDR42E2, ENSG00000288656, ENSG00000289755, ENSG00000289756, NKD1, PLLP, DOK4, CSNK2A2, NDRG4, NOB1, ENSG00000279123, ZNF19, CDYL2, TAF1C, ZFPM1, LIAT1, LOC105371430, AC087392.5, NXN, TLCD2,
RAP1GAP2, ENSG00000262678, WSCD1, CHD3, ALOXE3, BORCS6, CFAP52, DNAH9, MAP2K4, RPL21P122, LINC02076, AC104564.3, TMEM132E, TMEM132E-DT, CWC25, MIR4727, RPL23, SNORA21, MIEN1, RAPGEFL1, HAP1, C17orf113, CAVIN1, HDAC5, ARHGAP27,
CRHR1, SCRN2, HOXB5, NGFR, DLX3, ENSG00000253102, DYNLL2, DYNLL2-DT, TBX2, ENSG00000267280, SOX9-AS1, GPRC5C, RAB37, ENGASE, LINC01978, DUS1L, APCDD1, MIR7153, AP006261.1, GREB1L-DT, FHOD3, LOC105372126, ONECUT2, NFATC1, PARD6G,
PLPP2, ARHGAP45, CBARP, ENSG00000267778, DOHH, MRPL54, PLIN3, ZNF358, CTXN1, ENSG00000269139, ENSG00000167774, RPS28, NDUFA7, ZNF426, ZNF426-DT, ZNF440, ZNF433-AS1, PODNL1, LOC124904642, EPS15L1, ENSG00000289330, PDE4C, GDF1, CERS1, ENSG00000267383,
ZNF737, LOC105372321, CHST8, WTIP, RBM42, COX6B1, LIN37, LRFN1, ERFL, BCAM, APOC1P1, HIF3A, STRN4, FKRP, ZC3H4, INAFM1, RCN3, AC063977.6, ZNF578, AC010332.3, SYT5, ZNF471, ZNF264, ZIK1, ENSG00000268750,
ZNF587B, ZSCAN18, ATP6V1C2, DHX57, MORN2, PLEKHH2, PREPL, CAMKMT, PSME4, B3GNT2, AC073046.1, WBP1, MRPL53, REEP1, RNU2-63P, LOC105374852, AC021188.1, ANKRD36B, MGAT4A, AFF3, AC092667.1, LONRF2, ENSG00000289077, IL1R1, LINC01159,
MRPS9, MRPS9-AS2, NCK2, CDRT15P3, TMEM163, NXPH2, KIF5C, CD302, AC009961.4, SP5, LINC01124, ENSG00000234350, GAD1, AC007405.2, DYNC1I2, IFT70A, TYW5, MAIP1, ADAM23, SERPINE2, AC068134.2, DNAAF9, SLC23A2, SNRPB2, AL034428.1,
LINC00652, LCDR, ENSG00000282995, KIF3B, ENSG00000287850, MAP1LC3A, EPB41L1, DLGAP4-AS1, ADA, DBNDD2, ZSWIM1, MYT1, IFNGR2, DNAJC28, PTTG1IP, ENSG00000289009, POFUT2, ENSG00000223768, PCBP3, RNF215, OSBP2, PARVB, MAPK11, BHLHE40-AS1, IL17RC,
ENSG00000288550, IRAK2, CCDC174, ENSG00000228956, EOMES, IP6K2, KLHDC8B, C3orf62, RNF123, MST1, TMEM115, PPM1M, ARHGEF3, TAFA4, UBA3, EIF4E3, GPR27, ENSG00000285708, GATA2, CFAP92, LOC124906284, SLCO2A1, ESYT3, CEP70, PLD1,
NDUFB5, MRPL47, ENSG00000288698, MCCC1, DGKG, ZNF595, AC147067.1, ENSG00000284727, ENSG00000290888, TMEM128, ENSG00000289032, EVC, FAM86KP, MED28, MED28-DT, SLIT2, LGI2, SEL1L3, BEND4, UTP3, FAM47E-STBD1, PRDM8, HSD17B11, PYURF, PIGY,
PIGY-DT, BMPR1B, ENSG00000249599, NDST3, TRPC3-AS1, MGST2, RNF150, NOAZFP, GATB, GUCY1A1, GRIA2, NPY1R, AHRR, ENSG00000279908, IRX2, ENSG00000186493, ZNF622, ENSG00000289112, ENSG00000287540, GTF2H2C, MAP1B, ENSG00000285804, THBS4-AS1, NR2F1, RHOBTB3,
EPB41L4A, EPB41L4A-DT, APC, SOWAHA, TGFBI, PKD2L2, ENSG00000250159, KDM3B, NRG2, WDR55, AC116312.1, LOC100652758, ENSG00000253653, HRH2, MIR4281, ZNF454, GFPT2, FOXC1, AL031123.2, RREB1, NEDD9, ENSG00000229931, KIF13A, H1-4, AL021918.3,
ZSCAN31, ZKSCAN3, ENSG00000229068, ATAT1, ENSG00000228432, HLA-B, AL671883.3, ABHD16A, ENSG00000289637, ENSG00000288879, PACSIN1, CPNE5, ENSG00000204110, PEX6, DLK2, COL19A1, LCA5, AL391840.3, PNRC1-DT, GRIK2, SOBP, GPR6, NUS1, ENSG00000289372, NKAIN2,
TPD52L1, TAB2, LOC102724087, C6orf118, ENSG00000112541, LOC105375118, MAFK, RBAK, RBAK-RBAKDN, TWIST1, AC003986.3, SCRN1, ENSG00000281039, ENSG00000290065, CAMK2B, ENSG00000218586, TYW1, CT66, VPS37D, LIMK1, GTF2IRD2B, ENSG00000242073, ENSG00000273341, CACNA2D1, DLX5,
FOXP2, KCND2, IQUB, PRRT4, SSMEM1, KLF14, DENND11, ZNF467, PTPRN2, TNKS, FAM167A, ENSG00000284610, ENSG00000290829, LGI3, SORBS3, TNFRSF10D, LEPROTL1, ENSG00000289334, DCTN6, DCTN6-DT, TEX15, PLEKHA2, PCMTD1, ENSG00000228801, PREX2,
ZBTB10, IMPA1, CA2, ENSG00000253549, TMEM67, COX6C, AC105328.1, GRHL2, GRHL2-DT, ENSG00000289048, AARD, DNAAF11, ENSG00000280303, SLURP2, LY6E, ENSG00000247317, NAPRT, ENSG00000279605, OPLAH, SHARPIN, TMEM276, ZNG1A, AL591222.1, KLHL9, AL161628.1,
ENSG00000288586, FRMPD1, ENSG00000229273, GLIDR, ENSG00000278077, ENSG00000288225, ENSG00000236816, ADGRF5P1, ENSG00000232815, FRG1JP, ZNF658, CFAP95, CFAP95-DT, S1PR3, MIR3153, ENSG00000285907, ANKRD19P, LOC101929748, ENSG00000288271, PHF2, EPB41L4B, HDHD3, COL27A1, PSMB7, MIR181A2HG,
OLFML2A, MVB12B, LMX1B, LMX1B-DT, AL161785.2, IER5L, ENSG00000179082, LAMC3, PRRT1B, RAPGEF1, PPP1R26, INPP5E, LINC02908, ENSG00000290588, SHROOM2, GPM6B, NHS, SH3KBP1, SRPX, LOC124905176, ZNF81, ZNF182, SPACA5, NEXMIF, ZDHHC15,
ARMCX4, ARMCX3, ARMCX5, ARMCX5-GPRASP2, GPRASP2, FRMPD3, TSC22D3, TMEM164, IL13RA1, ENSG00000232412, FIRRE, FGF13, HAPSTR2, VAMP7, EIF1AY, TTTY10, LOC100288175, AL139246.4, ENSG00000227589, GPR153, EPHA2, ENSG00000227959, PINK1, MIR6084, EIF4G3,
AL031005.2, GRHL3, ENSG00000284657, ENSG00000261349, SDC3, SERINC2, HPCA, FHL3, RHBDL2, RIMS3, LINC00853, ENSG00000225506, TRABD2B, CYP2J2, EPHX4, ENSG00000289483, SLC44A3, TLCD4-RWDD3, AC104506.1, VAV3-AS1, KCNC4, KCNC4-DT, KCND3, TAFA3, LINC02798,
AC239800.2, NBPF9, CIART, ENSG00000289041, SETDB1, RORC, S100A4, SLC27A3, EFNA3, ENTREP3, RAB25, ENSG00000289593, KLHDC9, UHMK1, ABL2, RGS2, LRRN2, MAPKAPK2, CD46, GPATCH2, SPATA17, RPS15P2, AL355472.2, TOMM20, SNORA14B,
AL390294.1, CCDC3, OPTN, ENSG00000289266, HACD1, AL358780.1, MYO3A, AL390866.1, PRKG1, ENSG00000227121, DDX21, CFAP70, AL512662.2, AL138767.1, PAPSS2, HHEX, PLCE1, CCNJ, TLL2, NPM3, ABLIM1, DENND10, ADAM12, PWWP2B, CRACR2B,
ENSG00000287935, ASCL2, ZNF215, AC087280.2, SYT9-AS1, ENSG00000254791, KIAA1549L, COMMD9, AC068205.2, ALX4, MYRF, ZFTA, LINC02724, CAPN1-AS1, ENSG00000290026, SYT12, AP003419.3, TENM4, MAML2, GUCY1A2, POGLUT3, ZBTB16, REXO2, C1QTNF5, TRIM29,
LOC107984399, GRIK4, CLMP, SPA17, SIAE, PKNOX2, PKNOX2-DT, HYLS1, NTM, ENSG00000151067, NTF3, PTPN6, LINC02366, AC022276.1, FLJ13224, ENSG00000257848, CCDC184, AQP6, PFDN5, ENSG00000288663, HOXC6, ITGA5, ZBTB39, MSRB3, GLIPR1L2,
PLXNC1, CEP83, CEP83-DT, ENSG00000256262, SLC8B1, SDSL, CABP1, ENSG00000280138, ENSG00000249345, ULK1, GJB2, ENSG00000234685, ENSG00000262619, TNFRSF19, ATP12A, SHISA2, FLT3, SMAD9, COG6, NEK5, LOC101929657, SLAIN1, MIR3665, POU4F1, SLITRK5,
MIR4500HG, POGLUT2, RAB20, AL161668.4, ENSG00000289903, SAMD4A, AL157996.2, LINC02288, TMEM63C, OTUB2, DIO3, DIO3OS, CDC42BPB, ENSG00000289207, AHNAK2, IGHV4-34, CHST14, AC051619.8, ENSG00000259235, CGNL1, AC009560.1, LACTB, SMAD6, LARP6, MIR4513,
CPLX3, AC023302.1, CEMIP, PGAP6, RPL23AP5, SYNGR3, AC005606.2, TNFRSF12A, CLDN6, AC108134.2, AJ003147.1, ZNF597, SEPTIN12, MPV17L, ENSG00000261130, BMERB1, TMC7, GDE1, PDZD9, ZNF629, ABCC12, HSF4, ELMO3, CALB2, AC009097.4,
NECAB2, KLHL36, FENDRR, ENSG00000260498, CDH15, SLC22A31, ANKRD11-AS2, DOC2B, P2RX5, P2RX5-TAX1BP3, PITPNM3, NTN1, ZNF286A, ENSG00000255104, ENSG00000154874, ENSG00000291090, LINC02002, LOC105371597, ENSG00000264431, NOS2, ENSG00000263709, TMEM98, GSDMA, CCR7, ENSG00000264488,
ENSG00000278954, PLCD3, FMNL1, ENSG00000267121, AC040934.1, TBKBP1, PRAC2, ENSG00000273750, NOG, SCPEP1, SEPTIN4, YPEL2, KCNH6, ERN1, ENSG00000289957, SOX9, HID1, ENSG00000265342, MIR3678, AC116025.2, SIRT7, GPS1, RFNG, METRNL, COLEC12,
LAMA1, LDLRAD4, AQP4, SMAD7, RPL17-C18orf32, RPL17, SNORD58B, PARD6G-AS1, R3HDM4, SBNO2, EFNA2, TLE5, AP1M2, ZNF433, ZNF844, ZNF791, ZNF490, FARSA, AC011509.3, CCDC194, ZNF85, LRP3, PEPD, ENSG00000277013, ENSG00000289539,
ZNF599, SCN1B, GAPDHS, ZNF780A, AC005614.1, ENSG00000269749, PRX, SHKBP1, ATP1A3, ENSG00000285505, ZNF224, ZNF112, ENSG00000267188, ZNF229, NPAS1, PRRG2, NOSIP, PRR12, ENSG00000269388, LINC01530, ZNF480, AC010320.3, ZNF677, ZNF667-AS1, ZNF667,
ZNF304, AC005261.2, ZNF17, ZNF814, ZNF329, ZNF132, ENSG00000269473, FAM110C, PXDN, ENSG00000289136, SOX11, ENSG00000224128, AC093904.1, AC092687.2, VSNL1, CGREF1, IFT172, CCDC121, GPN1, LBH, RASGRP3, SOS1, EML4-AS1, ENSG00000212978, DEMA1,
MOGS, AC005041.5, MRPL19, ENSG00000186854, TCF7L1, RNF103-CHMP3, THNSL2, IGKV6D-41, ENSG00000248821, LMAN2L, CRACDL, LINC01102, MERTK, WASH2P, STEAP3, INHBB, RAB6C, RAB6C-AS1, AMER3, LOC124907890, CCDC74A, RBMS1, AC078883.2, ENSG00000232788, AC074286.1,
NDUFB3, HYCC2, SPAG16, ENSG00000196096, MARCHF4, AGFG1, MIR5703, SLC16A14, C2orf72, RAB17, RAB17-DT, KIF1A, ENSG00000225521, EBF4, FERMT1, MKKS, OVOL2, SLC24A3, AL136090.1, TM9SF4, CDK5RAP1, ENSG00000288878, PPP1R16B, SERINC3, RIMS4,
EYA2, NCOA3, ENSG00000225806, SYCP2, ENSG00000225978, HAR1B, ENSG00000274915, KCNQ2, STMN3, ZBTB46, ENSG00000223799, IL10RB, ENSG00000289939, ERG, AATBC, COL18A1, FRG1FP, ENSG00000283023, TBX1, ENSG00000286129, MMP11, AL022323.2, EMID1, SELENOM, PIK3IP1,
ENSG00000228839, RASD2, PVALB, Z82185.1, AL031590.1, MIEF1, SHISA8, LINC01315, PHF21B, FBLN1, ENSG00000288754, CIMAP1B, ENSG00000251322, LRRN1, PRRT3-AS1, SLC6A11, SATB1, UBE2E1, TGFBR2, ITGA9, MYD88, ACVR2B-AS1, ENTPD3, NT5DC2, AC137936.1,
PRICKLE2, PRICKLE2-DT, GXYLT2, ADGRG7, C3orf52, TEX55, POGLUT1, WDR5B, ENSG00000242531, WDR5B-DT, CHST13, RAB7A, NUDT16L2P, COPB2, COPB2-DT, CLSTN2, PAQR9, PAQR9-AS1, AC104472.1, NLGN1, LAMP3, SNHG33, EIF2B5, DGKQ, FGFR3,
ASPNAT, ADRA2C, NSG1, STK32B, PPP2R2C, SORCS2, ENSG00000284636, ENSG00000284648, OCIAD2, AC009570.1, PARM1, ANTXR2, COPS4, TRAM1L1, TRPC3, LOC101927259, ZDHHC11B, LOC124906471, AC116351.2, TERT, LINC01194, LOC105374655, PRDM9, CCL28, CDK7,
ENSG00000242602, MIR4804, LOC340090, FOXD1, MCTP1, FAM174A, FAM174A-DT, ST8SIA4, ENSG00000289912, CAMK4, LOX, LYRM7, KIF3A, PCDHGB5, ABLIM3, CCDC69, GLRA1, NSG2, DRD1, FGFR4, DBN1, ZFP2, TRIM7, HIVEP1, RNF182,
STMND1, RBM24, ENSG00000287559, ENSG00000288812, NHLRC1, H2AC11, H3C10, ZKSCAN8, HCG15, LINC02569, MICB, MICB-DT, BAK1, LHFPL5, TBC1D22B, TMEM217, TMEM217B, MOCS1, TUBBP9, AARS2, KCNQ5, ENSG00000285844, SH3BGRL2, POPDC1, POPDC1-AS1,
POPDC3, TRAF3IP2, ZUP1, L3MBTL3, MOXD1, SLC35D3, ENSG00000232618, ADGB, ADGB-DT, SAMD5, RGS17, MIR4466, ELFN1-AS1, ENSG00000188365, AC093620.1, TNRC18, ENSG00000290091, TRGV7, SEC61G, SEC61G-DT, ERV3-1, STX1A, LRRD1, ENSG00000284627, NPTX2,
ENSG00000288889, ZBED8L, PMPCB, ENSG00000233705, SAMTOR, MDFIC, SMO, CALD1, RAB19, ZNF596, ENSG00000223508, AC004908.2, KBTBD11, ENSG00000284620, FAM66B, CSGALNACT1, SDR16C5, IL7, ENSG00000285744, LOC124901966, MMP16, ENSG00000261437, DEPTOR, ENSG00000245330, ARC,
TOP1MT, SCRT1, ZFTRAF1, AC084125.1, TMEM276-ZFTRAF1, NOL6, FBXO10, TRMT10B, LOC105376060, LOC107984035, FLJ43315, ANKRD20A3P, ENSG00000290971, ENTREP1, C9orf85, DAPK1, LOC124902204, GRIN3A, ZNF462, ZNF883, ENSG00000291094, NEK6, RABEPK, ST6GALNAC4, NCS1,
COL5A1, PNPLA7, REPS2, TSPAN7, GRIPAP1, PRAF2, CCNB3, FGD1, GNL3L, NALF2, HDAC8, ENSG00000285547, ARMCX6, ENSG00000228275, BEX3, ENSG00000237863, CHRDL1, RHOXF1P1, ELF4, RAP2C, RAP2C-AS1, ARHGEF6, IDS, TMEM185A, MAMLD1,
MTMR1, DUSP9, PDZD4, PLXNA3, PRKY, ENSG00000234620, GABRD, DHRS3, HTR6, SH2D5, AL663074.1, AIRIM, BMP8B, LOC101929536, ZFP69, MIR6733, SLC6A9, PTGFR, ZNHIT6, NTNG1, HENMT1, AL160171.1, CTTNBP2NL, SYT6, AC245014.1,
RNVU1-7, RNVU1-2, MIR6077, PRUNE1, MINDY1, THBS3, CD1D, HSD17B7, FMO4, KIAA0040, TOR1AIP2, LHX4, ENSG00000273004, CYB5R1, CNIH4, STUM, ENSG00000227953, AL390860.1, LOC102724446, FAM171A1, MINDY3, ST8SIA6, MSRB2, ENSG00000286924, JCAD,
ARHGAP22, RHOBTB1, SUPV3L1, PYROXD2, NDUFB8, ENSG00000255339, ADRA2A, ADRB1, GFRA1, MIR3663HG, MIR3663, INSYN2A, PGGHG, TUB, RIC3, RIC3-DT, COPB1, LGR4, LGR4-AS1, KCNA4, FJX1, ENSG00000254427, ENSG00000255267, UBE2L6, AP000777.2,
ROM1, EML3, CATSPERZ, FAM89B, CNIH2, ENSG00000245156, AP001107.2, GAL, FGF19, LOC100421622, TPBGL, ELMOD1, ENSG00000289230, ZPR1, MCAM, ENSG00000255045, AP000911.1, JAM3, ATN1, LINC00937, ENSG00000284673, ENSG00000291250, LINC02406, WNT1, KCNH3,
AC020612.4, SLC4A8, MYG1, MYG1-AS1, HOXC8, SUOX, GLI1, HMGA2, HELB, PTPRB, AC091214.1, USP30, KCTD10, UBE3B, HSPB8, MSI1, ENSG00000239881, SETD1B, CFAP251, TMEM132B, MMP17, AMER2, ENSG00000288767, KLF12, SALL2,
RALGAPA1, PAX9, FOXA1, LRFN5, AL049874.3, KCNH5, SLC8A3, RIOX1, PPP4R4, C14orf132, RNU7-160P, AL583722.2, LOC124903398, ENSG00000230157, IGHV3-22, NDN, RPUSD2, IGDCC3, TLE3, PARP6, PML, UBE2Q2P1, LINC00933, ENSG00000254779, LOC105370947,
WDR93, PEX11A, ZNF774, FURIN, SOX8, CEROX1, ZNF174, ZSCAN32, IFT38, CRYM, DOC2A, ENSG00000280211, HSD3B7, MT3, CIAPIN1, COQ9, KIFC3, SLC12A4, AC126773.6, RNU1-103P, IL17C, CBFA2T3, VPS9D1-AS1, ATP2A3, BTF3P14,
ENSG00000224647, TNK1, PLD6, EPN2, ENSG00000266673, KSR1, NUFIP2, CORO6, AC104564.2, RHOT1, LNCMB1, AC243829.1, LRRC37A11P, ENSG00000266013, NT5C3B, ENSG00000261514, DBF4B, WNT9B, HOXB13, PCTP, AC005746.2, PRR29, ENSG00000291117, EVPL, SNHG16,
AC015802.4, NPTX1, SECTM1, AKAIN1, ENSG00000285575, ENSG00000264575, LONRF2P1, ZBTB7C, CBLN2, TSHZ1, HCN2, TLE2, CELF5, TIPE1, ENSG00000233270, SH2D3A, EPOR, MIR7974, SIN3B, DDA1, UNC13A, ENSG00000273654, ISYNA1, TMEM161A, ZNF681,
ZNF536, ENSG00000269811, ENSG00000279971, ZNF781, C19orf33, GGN, SPRED3, CCDC97, LOC105372401, CADM4, ZNF155, KLC3, EML2, KDELR1, LMTK3, AC011495.3, CPT1C, ZNF415, ENSG00000291131, CCDC106, UBE2M, SNTG2, SNTG2-AS1, GREB1, ENSG00000289567,
CIMIP2C, ZNF512, ENSG00000259080, MRPL33, ALK, CRIM1, CRIM1-DT, PKDCC, AC010883.3, RN7SL160P, DGUOK, SEMA4F, NPAS2, AC012442.2, ARHGEF4, ARHGEF4-AS1, LINC03124, ENSG00000226886, CXCR4, BAZ2B-AS1, DPP4, ENSG00000230918, FASTKD1, ENSG00000214369, DLX1,
HOXD8, TMEFF2, SATB2-AS1, INO80D, ENSG00000227946, RNF25, STK36, LOC124906119, SGPP2, RAMP1, ERFE, DEFB132, BMP2, BFSP1, ACSS1, DYNLRB1, ACSS2, AL161937.1, LINC01275, CEBPB, ENSG00000215440, CTSZ, HRH3, LAMA5-AS1, OGFR,
AP001442.1, U2AF1, ENSG00000286549, ENSG00000230061, COL6A2, ENSG00000227438, TMEM121B, LINC01664, BCRP2, ENSG00000234928, ADORA2A, RFPL2, SLC5A4-AS1, CACNG2, ENSG00000234688, CDC42EP1, SERHL2, TSPO, PRR5, PRR5-ARHGAP8, ENSG00000182257, ENSG00000197182, TAFA5, ENSG00000226954, TAMM41,
PPARG, CMTM8, AC097639.1, GOLGA4-AS1, PLCD1, CCDC13, LOC101928965, CACNA2D2, ERC2, IL17RD, FRMD4B, ENSG00000272710, ENSG00000290410, RIOX2, AC026100.1, ENSG00000244153, LINC03051, MIR6825, PLXND1, PCOLCE2, ENSG00000244541, P2RY1, PIK3CA-DT, ZDHHC1P1, ENSG00000290937,
CPLX1, ENSG00000273179, SOD3, SPATA18, SPINK2, FRAS1, CCSER1, RPL34, RPL34-DT, PRSS12, ENSG00000250344, NDNF, FAT4, IL15, MAP9, GALNT7, TPPP, ENSG00000289088, LINC02226, MIR4458HG, AC091965.1, BASP1, BASP1-AS1, NNT, ENSG00000248092,
HCN1, ITGA2, FST, RNF180, ANKRD34B, SPOCK1, EGR1, VTRNA1-3, PCDHGA11, PCDH1, DCTN4, STC2, AC139493.2, ENSG00000279821, AC008443.4, NRN1, GMPR, ATXN1, CAP2, MBOAT1, ENSG00000227803, AL512380.2, ALDH5A1, RIPOR2, H4C4,
H2AC7, ENSG00000282988, H2BC7, H2AC9P, H3C8, ZNF322, H2BC17, H2AC17, SYNGAP1, ANKS1A, ETV7, ENSG00000224666, COL12A1, COX7A2, IRAK1BP1, HMGN3-AS1, LIN28B, ECHDC1, GRM1, AL450344.3, SYNE1, AL355297.2, LINC00602, FAM20C, ADAP1,
ELFN1, THSD7A, HDAC9, SPMIP4, HOXA9, HOXA13, ENSG00000243766, ENSG00000276609, CREB5, AVL9, ELMO1, AMPH, GTF2IP4, SPDYE10, CLDN12, ENSG00000273299, POLR2J, DPY19L2P2, SLC26A4, LRGUK, DENND2A, ENSG00000285904, KCNH2, KBTBD11-AS1, AC019257.2,
HR, HRURF, CHMP7, INTS9, HMBOX1, ENSG00000289275, AC064807.3, FABP5, ENSG00000254027, RALYL, FBXO43, GRINA, AL161449.2, BNC2, PHF24, GNE, ANKRD20A1, TJP2, RORB, SYK, ENSG00000225511, ENSG00000290644, AL133477.2, AL589843.1, GALNT12,
LOC124902229, TNC, STOM, LOC102723324, ASS1, FAM163B, EGFL7, DIPK1B, GYG2, PORCN, PORCN-DT, RBM3, AC115618.1, KDM5C, WNK3, RRAGB, SPIN2B, AL022157.1, ZC3H12B, FOXO4, RTL5, XIST, ENSG00000278039, PBDC1, ZNF711,
SATL1, RBM41, MID2, IRS4, CCDC160, ABCD1, BCAP31, GDI1, TBL1Y, NLGN4Y, PLCH2, CAMK2N1, WNT4, ENSG00000285873, LYPLA2, SELENON, ZNF593, GPATCH3, AL445490.1, NKAIN1, HCRTR1, EIF3I, TMEM234, AL596257.1, PDCL3P6,
FOXD3, FOXD3-AS1, SLC35D1, MCOLN3, CFAP276, NOTCH2, ANKRD35, H2BC18, MUC1, ENSG00000227295, BLZF1, NME7, KIAA1614-AS1, CACNA1E, PTGS2, ENSG00000273129, KDM5B, ENSG00000288925, CR2, ENSG00000203706, AL591895.1, LOC124904530, LOC124904553, CHRM3, ADARB2,
BEND7, ENSG00000227175, VIM, RNA5SP304, GAD2, AL590068.1, AL359546.1, MIR4683, ENSG00000287528, HSD17B7P2, RASGEF1A, ENSG00000230555, ZNF22-AS1, ZNF22, DKK1, PRKG1-AS1, COL13A1, AIFM2, CDH23, SH3PXD2A, FAM204A, LINC00867, AC063960.1, JAKMIP3, KNDC1,
CEND1, KCNQ1, TRPM5, LOC101927708, ENSG00000284639, LMO1, NRIP3, NRIP3-DT, NCR3LG1, AC124798.2, ABCC8, ENSG00000287898, LMO2, LRRC4C, AC116021.1, LOC101927495, ENSG00000270269, ENSG00000270775, CORO1B, PITPNM1, NADSYN1, AP001372.1, NEU3, PIH1D2, NKAPD1,
PHLDB1, BCL9L, AP003501.1, B4GALNT3, TAPBPL, CD27-AS1, RNU4-67P, ASB8, ENSG00000269514, GPD1, SLC4A8-AS1, ZNF385A, AC079313.2, ARHGEF25, USP15, MIR6125, MIRLET7I, LINC01465, AVPR1A, ENSG00000255866, LGR5, CSRP2, NTN4, WSCD2, RNF10,
LOC128071547, RILPL2, SLC46A3, NBEA, MTRF1, PCDH17, ENSG00000289354, ENSG00000259060, MMP14, IPO4, AL136295.17, NPAS3, NKX2-1, ENSG00000257520, TRAPPC6B, NEMF, BMP4, SLC35F4, ARID4A, DACT1, CCDC175, GALNT16, AL359317.1, SYNDIG1L, AHSA1,
VIPAS39, TTC7B, CHGA, LINC02299, AL132712.1, ENSG00000289840, IGHV3-73, HERC2P2, SNRPN, ENSG00000214265, SNURF, ENSG00000137843, VPS39, ENSG00000261002, GCOM1, MYZAP, ENSG00000259564, ITGA11, EWSAT1, CPEB1, ENSG00000286505, SLCO3A1, ST8SIA2, ARHGDIG, NME3,
CASKIN1, AC106820.4, GRIN2A, CACNG3, ORAI3, STX4, ENSG00000260584, LOC388282, BEAN1, GFOD2, CDH1, AP1G1, ENSG00000279591, FOXF1, ENSG00000224888, MC1R, SAT2, EFNB3, ENSG00000214999, TVP23C, TVP23C-CDRT4, TRIM16, AC087164.1, AC005722.4, NEK8,
AC023389.1, AC005899.8, LHX1-DT, MIR4726, GRN, ENSG00000262539, HOXB7, MIR3185, ENSG00000277542, COX11, STXBP4, CDK3, ENSG00000185168, AC110285.5, AC129510.1, MIR6787, TMEM200C, LOC121725015, AP001021.3, CHST9, ZSCAN30, ZNF271P, AC011815.1, CELF4, LOC124904288,
LOC124904294, ENSG00000286583, LOC105372143, ENSG00000263958, DIPK1C, AC123786.3, DOT1L, LINGO3, DIRAS1, AC006538.4, TUBB4A, FBN3, ENSG00000283108, PLPPR2, ENSG00000286098, MIR5684, SYDE1, NOTCH3, ZNF91, KCTD15, TTC9B, AC243960.3, ENSG00000289298, AC006213.2, ENSG00000267191,
ZNF226, AC138470.2, ZNF233, ENSG00000267173, ZNF285, CBLC, SYT3, ENSG00000267110, AC010327.5, LINC01864, ZFP28, ZFP28-DT, ZNF772, ENSG00000268163, ENSG00000268266, ZNF671, RNF225, AC144450.1, AC108025.1, MIR4429, KLHL29, SLC30A3, ZNF513, CYP1B1-AS1, COX7A2L,
SIX3, SIX3-AS1, COMMD1, PPP3R1-AS1, DCTN1, INO80B, INO80B-WBP1, AC022210.2, RNU1-38P, KCNIP3, ENSG00000259863, FBLN7, ENSG00000234997, MIR1302-3, ENSG00000287165, BAZ2B, ENSG00000224063, ENSG00000226553, HECW2, KLF7, MIR7845, TNS1, CDK5R2, OBSL1, SLC4A3,
LOC124908064, DNER, ENSG00000230122, UBOX5, FASTKD5, ITPA, ENSG00000289494, ADRA1D, SHLD1, ENSG00000287430, PAX1, TGIF2-RAB5IF, ZNF334, DDX27, SPATA2, LINC01273, CDH4, ZNF512B, ANKRD20A11P, MIR155HG, GRIK1, ENSG00000237138, ASPHD2, MN1, ENSG00000276675,
Z82244.2, APOL2, ELFN2, SACK1F, WBP2NL, SMC1B, RIBC2, ENSG00000241990, ENSG00000289044, CELSR1, ENSG00000287964, FBLN2, EAF1, METTL6, SCN5A, ALS2CL, TMIE, LAMB2, U73169.1, VGLL3, EPHA3, ENSG00000184220, ENSG00000244561, SLC12A8, SOX14,
NME9, ENSG00000249540, CHST2, ABCC5-AS1, MIR1224, RPL39L, ENSG00000282206, ENSG00000289929, PCYT1A, ENSG00000237170, LOC105369250, RNA5SP155, ENSG00000250634, LINC00682, KDR, SPMAP2L, MOB1B, MOB1B-AS1, ABCG2, TBCK, AIMP1, PRDM5, ENSG00000245112, AC097372.1, WDR17,
VEGFC, NKD2, LINC02236, RXFP3, EGFLAM, SELENOP, NIM1K, HMGCR, AC008897.2, ENSG00000272523, ENSG00000271849, PRDM6, PRDM6-AS1, ACSL6, ENSG00000231585, ENSG00000281938, AC008667.3, AC008667.4, PCDHAC1, PCDHGA10, ENSG00000251583, ENSG00000254333, MRPL22, ENSG00000249738, IL12B,
TENM2, BNIP1, ENSG00000253172, SIMC1, COL23A1, AL139095.5, H3C7, ENSG00000290055, H4C12, H3C12, ENSG00000176933, ZKSCAN4, PGBD1, ENSG00000289467, ENSG00000290051, ZSCAN23, TAPBP, DAAM2, TOMM6, TTBK1, ENSG00000216775, MRAP2, PM20D2, PM20D2-AS1, LIN28B-AS1,
ENSG00000290011, RNF217, ARHGAP18, SAMD3, TMEM200A, ESR1, ENSG00000220347, VWDE, CPVL, CHN2, AC004593.2, WIPF3, LOC650226, PMS2P7, STAG3L3, SEMA3D, PPP1R9A, TSC22D4, NYAP1, AC092849.3, RELN, ZNF777, ENSG00000188707, LINC03021, FAM86B2,
LPL, NEFL, SFRP1, ASNSP1, MIR124-2, VCPIP1, C8orf44-SGK3, NCOA2, ZFHX4-AS1, RUNX1T1, CIBAR1, CIBAR1-DT, GDF6, SPAG1, CTHRC1, LINC00536, SNTB1, ENSG00000272502, LINC01231, BNC2-AS1, TUBB8P1, MOB3B, ENSG00000285103, FAM221B, ENSG00000285645,
PAX5, ENSG00000172014, TRPM3, PCSK5, FOXB2, AL359182.1, ENSG00000289987, ZNF618, KIF12, ENSG00000236643, KCNT1, RNF208, ENTPD8, CACNA1B, ENSG00000289620, ARHGAP6, TMSB4X, MAP3K15, PRRG1, ENSG00000250349, MAOA, PCSK1N, MAGED2, MED12, SLC16A2,
MAGEE1, TCEAL3, TCEAL1, SMIM10L2A, PCDH11Y, AC010722.1, ENSG00000289826, GYG2P1, KDM5D, KDM5D-DT, AC254633.1, RNU1-1, MUL1, RPL11, PAQR7, TENT5B, COL16A1, DLGAP3, ECHDC2, LINC01767, LINC01140, PLPPR4, CIMAP3, NGF, ENSG00000234571,
RNVU1-31, NUDT17, ENSG00000287978, RNVU1-8, NPR1, MEF2D, NES, CD247, AL355482.1, AL356310.1, ENSG00000237980, WDR26, H2BC27P, TRIM67, LOC105373170, PLD5, CATSPERE, AL451007.2, C1orf202, ENSG00000226191, ENSG00000289367, ENSG00000279631, ARMC3, APBB1IP, ENSG00000226386,
RET, GPRIN2, LOC107984236, LINC00845, SLIT1, AL355490.2, PSD, AFAP1L2, LOC101927692, EMX2OS, TCERG1L, UEVLD, HTATIP2, C11orf96, CHST1, AGBL2, TMEM216, NPAS4, ALDH3B1, ANO1, CHRDL2, AMOTL1, TIMM8B, SDHD, ENSG00000255292,
RBM7, C11orf71, ENSG00000255663, TMPRSS4, MPZL3, AC005865.2, CRACR2A, ENSG00000283138, PLEKHG6, C1S, RPS20P28, ENSG00000284687, SLC38A2-AS1, POU6F1, KRT80, NEUROD4, LINC02420, SYT1, PPFIA2, RFX4, AC084018.1, ENSG00000289831, LINC02418, P2RX2, LINC00327,
LINC00543, DCLK1, PCDH20, MYCBP2, LOC127898562, AL355338.1, GGACT, F10-AS2, ENSG00000260910, RNASE1, TOX4, RAB2B, IRF9, RPS27AP4, PSMA3-AS1, TOMM20L, ENSG00000258658, ENSG00000186369, AL390816.2, ENSG00000289290, CHURC1-FNTB, CHURC1, FLRT2, GALC, ENSG00000279286,
BDKRB1, RPS20P33, IGHV3-15, HERC2P3, MKRN3, GABRG3, WHAMMP4, ENSG00000289083, ENSG00000289397, AC078909.1, LINC01852, THBS1, ENSG00000251161, GATM, AC025580.3, AFG2B, IGDCC4, PAQR5, PAQR5-DT, LOC646938, FAH, CPEB1-AS1, ISG20, ENSG00000258754, ENSG00000258785,
NME4, CCDC78, AC009041.1, NHERF2, GLIS2, CIITA, SHISA9, PRKCB, SEPHS2, ENSG00000261487, ENSG00000261727, TOX3, LPCAT2, ENSG00000205361, ENSG00000291095, CMTM3, AC099524.1, OSGIN1, AC126696.1, RTN4RL1, SNORA48, KDM6B, ENSG00000288993, LINC00324, AC005224.1
